metaproterenol
Homo sapiens, DSigDB

Evidence: approved drug, PubChem bioassay activity

Targets (3):
- ADRB2 (adrenoceptor beta 2): Kd 0.50119 uM; Kd 4.81 uM
- GLS (glutaminase): Potency 7.0795 uM
- PTGER2 (prostaglandin E receptor 2)
